Organism: Canis lupus familiaris
Source: Gene Ontology annotations
Aspect: biological process
Evidence codes: IBA biological aspect of ancestor; IEA electronic annotation

Genes annotated directly (5):
- APOM (apolipoprotein M): involved in, IBA; IEA
- LIPC (lipase C, hepatic type): involved in, IBA; IEA
- LIPG (lipase G, endothelial type): involved in, IBA; IEA
- LPL (lipoprotein lipase): involved in, IBA
- PNLIPRP3 (pancreatic lipase related protein 3): involved in, IBA

Genes annotated directly: involved in, IEA (7):
- ABCA5 (ATP binding cassette subfamily A member 5)
- APOA1 (apolipoprotein A1)
- APOA2 (apolipoprotein A2)
- APOA4 (apolipoprotein A4)
- APOE (apolipoprotein E)
- PLA2G3 (phospholipase A2 group III)
- PLTP (phospholipid transfer protein)

GO term: high-density lipoprotein particle remodeling
The acquisition, loss or modification of a protein or lipid within a high-density lipoprotein particle, including the hydrolysis of triglyceride by hepatic lipase, with the subsequent loss of free fatty acid, and the transfer of cholesterol esters from LDL to a triglyceride-rich lipoprotein particle by cholesteryl ester transfer protein (CETP), with the simultaneous transfer of triglyceride to LDL.
Identifier: GO:0034375
Synonyms: HDL remodeling; HDL remodelling; high-density lipoprotein particle remodelling
Parent terms: is a plasma lipoprotein particle remodeling
